FAAP100
Homo sapiens, miEAA, NPInter mature

microRNAs (2):
- hsa-miR-186-3p
- hsa-miR-744-3p
